Organism: Drosophila melanogaster
Source: Gene Ontology annotations
Aspect: molecular function
Evidence codes: IBA biological aspect of ancestor; IDA direct assay; ISS sequence or structural similarity

Genes annotated directly (8):
- upSET (upSET): enables, IDA PMID:23798402
- Pcl (Polycomblike): enables, IDA PMID:23104054; IDA PMID:23142980
- Sgf29 (SAGA-associated factor 29kDa): enables, ISS
- pygo (pygopus): enables, IDA PMID:18498752
- Ing5 (Inhibitor of growth family member 5): enables, IBA
- E(bx) (Enhancer of bithorax): enables, IDA PMID:19629165
- CG7379 (uncharacterized protein): enables, IBA
- Ing3 (Inhibitor of growth family, member 3): enables, IBA

GO term: histone H3K4me3 reader activity
A histone reader that recognizes a histone H3 trimethylated at lysine 4.
Identifier: GO:0140002
Parent terms: is a histone H3 reader activity
